GDP-Man:Man(2)GlcNAc(2)-PP-Dol alpha-1,6-mannosyltransferase activity
Drosophila melanogaster, Gene Ontology annotations

Catalysis of the reaction: an alpha-D-Man-(1->3)-beta-D-Man-(1->4)-beta-D-GlcNAc-(1->4)-alpha-D-GlcNAc-diphospho-di-trans,poly-cis-dolichol + GDP-alpha-D-mannose = an alpha-D-Man-(1->3)-[alpha-D-Man-(1->6)]-beta-D-Man-(1->4)-beta-D-GlcNAc-(1->4)-alpha-D-GlcNAc-diphospho-di-trans,poly-cis-dolichol + GDP + H+.

Identifier: GO:0102704
Parent terms: is a alpha-1,6-mannosyltransferase activity; is a GlcNAc(2)-PP-Dol mannosyltransferase activity
Aspect: molecular function
Evidence codes: IEA electronic annotation; ISS sequence or structural similarity

Genes annotated directly (1):
- Alg2 (ALG2, alpha-1,3/1,6-mannosyltransferase): enables, IEA; ISS
